Set: Bone marrow_CT2_CD8 naive
Species: Homo sapiens
Database: Harmonizome dataset HuBMAP ASCT+B Annotations
Link: http://purl.obolibrary.org/obo/CL_0000900
Set type: cell type
Association: gene-cell type associations from curated genetic association studies
Measurement: association by various assays and literature curation

Genes (7):
- AQP3 (aquaporin 3 (Gill blood group))
- CCR7 (C-C motif chemokine receptor 7)
- CD3D (CD3 delta subunit of T-cell receptor complex)
- CD4 (CD4 molecule)
- CD8A (CD8 subunit alpha)
- IL7R (interleukin 7 receptor)
- NCOR2 (nuclear receptor corepressor 2)
